Organism: Homo sapiens
Source: miEAA, miRTarBase mature

microRNAs (44):
- hsa-miR-8064
- hsa-miR-125b-5p
- hsa-miR-4659a-3p
- hsa-miR-373-5p
- hsa-miR-432-5p
- hsa-miR-3613-3p
- hsa-miR-4421
- hsa-miR-15a-5p
- hsa-miR-141-5p
- hsa-miR-6740-3p
- hsa-miR-888-5p
- hsa-miR-16-5p
- hsa-miR-129-5p
- hsa-miR-6760-3p
- hsa-miR-15b-5p
- hsa-miR-5587-5p
- hsa-miR-9-5p
- hsa-let-7b-5p
- hsa-miR-371b-5p
- hsa-miR-133a-3p
- hsa-miR-5699-3p
- hsa-miR-500b-3p
- hsa-miR-3182
- hsa-miR-7850-5p
- hsa-miR-34c-3p
- hsa-miR-1199-5p
- hsa-miR-616-5p
- hsa-miR-3662
- hsa-miR-4778-3p
- hsa-miR-383-3p
- hsa-miR-26b-5p
- hsa-miR-4659b-3p
- hsa-miR-7152-5p
- hsa-miR-1225-3p
- hsa-miR-3912-5p
- hsa-miR-6748-3p
- hsa-miR-3065-3p
- hsa-miR-195-5p
- hsa-miR-133b
- hsa-miR-6751-3p
- hsa-miR-4303
- hsa-miR-3617-3p
- hsa-miR-1233-3p
- hsa-miR-3646

microRNA set: CHMP3
